Organism: Homo sapiens
Source: miEAA, NPInter mature

microRNAs (13):
hsa-miR-1245a, hsa-miR-3065-3p, hsa-miR-3138, hsa-miR-3161, hsa-miR-410-3p, hsa-miR-495-3p, hsa-miR-497-3p, hsa-miR-513a-3p, hsa-miR-568, hsa-miR-579-3p, hsa-miR-590-3p, hsa-miR-651-5p, hsa-miR-921

microRNA set: MDGA2
